WDR34
Homo sapiens, Enrichr library BioPlex 2017

Set type: proteins that physically interact with the named protein or belong to its complex
Resource: http://bioplex.hms.harvard.edu/

Genes (11):
CCT4 CCT2 CCT6A TBC1D31 TCP1 CCT6B DYNLT2B DYNC1I1 CCT3 RBM14-RBM4 UBR4
